NONMMUG018632
Mus musculus, miEAA, NPInter precursor

microRNAs (3):
- mmu-mir-421
- mmu-mir-152
- mmu-mir-148b
